# heterophilic cell-cell adhesion

Organism: Gallus gallus
Source: Gene Ontology annotations
Aspect: biological process
Evidence codes: IBA biological aspect of ancestor; IEA electronic annotation; ISS sequence or structural similarity

The attachment of an adhesion molecule in one cell to a nonidentical adhesion molecule in an adjacent cell.

Genes annotated directly (3):
- NECTIN3 (nectin cell adhesion molecule 3): involved in, IBA; IEA
- NECTIN1 (nectin cell adhesion molecule 1): involved in, IBA; IEA
- ALCAM (activated leukocyte cell adhesion molecule): involved in, IEA; ISS

Genes annotated directly: involved in, IEA (7):
FAT4, TSTD1, CADM1, CADM3, CRTAM, CBLN1, GRID2

Genes annotated directly: involved in, IBA (18):
- AMIGO2 (adhesion molecule with Ig like domain 2)
- AMIGO3 (adhesion molecule with Ig like domain 3)
- ATRN (attractin)
- CCDC141 (coiled-coil domain containing 141)
- CRB1 (crumbs 1, cell polarity complex component)
- CRB2 (crumbs 2, cell polarity complex component)
- DLL1 (delta like canonical Notch ligand 1)
- LOC101750739 (poliovirus receptor-related protein 4-like)
- LSAMP (limbic system-associated membrane protein)
- MDGA1 (MAM domain containing glycosylphosphatidylinositol anchor 1)
- MEGF11 (multiple EGF like domains 11)
- MEGF6 (multiple EGF like domains 6)
- NTM (neurotrimin)
- OPCML (opioid binding protein/cell adhesion molecule like)
- SCARF1 (scavenger receptor class F member 1)
- SCARF2 (scavenger receptor class F member 2)
- SELE (selectin E)
- SELP (selectin P)

Identifier: GO:0007157
Parent terms: is a cell-cell adhesion
